GO term: four-way junction helicase activity
Species: Arabidopsis thaliana
Database: Gene Ontology annotations
Description: Unwinding a DNA helix of DNA containing four-way junctions, including Holliday junctions, driven by ATP hydrolysis.
Identifier: GO:0009378
Synonyms: ATP-dependent four-way junction DNA helicase activity; ATP-dependent four-way junction helicase activity
Parent terms: is a DNA helicase activity
Aspect: molecular function
Evidence codes: IBA biological aspect of ancestor; IDA direct assay

Genes annotated directly (2):
- RECQL2 (RECQ helicase L2): enables, IDA PMID:18419780; IBA
- RecQl3 (DEAD/DEAH box RNA helicase family protein): enables, IDA PMID:19755539; IBA

Genes annotated directly: enables, IBA (6):
- AT1G27880 (DEAD/DEAH box RNA helicase family protein)
- FANCM (DEAD/DEAH box RNA helicase family protein)
- RECQ4A (DNA helicase (RECQl4A))
- RECQ4B (RECQ helicase L4B)
- RECQI1 (RECQ helicase l1)
- RECQSIM (RECQ helicase SIM)
